Organism: Rattus norvegicus
Source: Rat Genome Database disease ontology annotations
Evidence codes: ISO sequence orthology

Genes annotated directly (1):
- Man2c1 (mannosidase, alpha, class 2C, member 1): ISO from OMIM; ISO from ClinVar PMID:25741868

Disease: congenital disorder of deglycosylation 2
A carbohydrate metabolic disorder characterized by variable associated features such as dysmorphic facies, impaired intellectual development, and brain anomalies, including polymicrogyria, interhemispheric cysts, hypothalamic hamartoma, callosal anomalies, and hypoplasia of brainstem and cerebellar vermis that has material basis in homozygous or compound heterozygous mutation in the MAN2C1 gene on chromosome 15q24.
Identifier: DOID:0060990
Synonyms: CDDG2; MAN2C1-RELATED DISORDER
Parent terms: is a autosomal recessive disease; is a congenital disorder of deglycosylation; is a intellectual disability; is a Facies; is a brain disease
